chemical compound accumulation: decreased (ethanol | reactive oxygen species)
Saccharomyces cerevisiae S288C, Saccharomyces Genome Database phenotype annotations

Parent terms: is a chemical compound accumulation: decreased

Genes whose perturbation gives this phenotype (1):
- RPN11 (proteasome regulatory particle lid subunit RPN11): overexpression, classical genetics, 50-90% decrease in stress induced ROS generation PMID:17387467
